# protein kinase binding

Organism: Arabidopsis thaliana
Source: Gene Ontology annotations
Aspect: molecular function
Evidence codes: IBA biological aspect of ancestor; IEA electronic annotation; IPI physical interaction

Binding to a protein kinase, any enzyme that catalyzes the transfer of a phosphate group, usually from ATP, to a protein substrate.

Genes annotated directly (28):
- ABI1 (Protein phosphatase 2C family protein): enables, IPI with CPK23 PMID:20385816; IPI with CPK21 PMID:20385816
- AGC2-1 (AGC (cAMP-dependent, cGMP-dependent and protein kinase C) kinase family protein): enables, IPI with AT3G59350 PMID:17040918; IPI with AT2G30740 PMID:17040918; IPI with AT1G06700 PMID:17040918
- ARAC5 (RAC-like GTP binding protein 5): enables, IPI with RBK1 PMID:18088316; IPI with RBK2 PMID:18088316; IPI with NCRK PMID:18088316; IBA
- AT1G06700 (Protein kinase superfamily protein): enables, IPI with AGC2-1 PMID:17040918
- AT2G30740 (Protein kinase superfamily protein): enables, IPI with AGC2-1 PMID:17040918
- AT2G36350 (Protein kinase superfamily protein): enables, IPI with PERK10 PMID:25262228; IPI with PERK13 PMID:25262228; IPI with PERK8 PMID:25262228; IPI with PERK9 PMID:25262228
- AT3G59350 (Protein kinase superfamily protein): enables, IPI with AGC2-1 PMID:17040918
- CDT1A (CDT1-like protein A): enables, IPI with CDC2 PMID:15316110
- EPF2 (Putative membrane lipoprotein): enables, IPI with TMM PMID:26083750; IPI with ER PMID:26083750
- KAPP (kinase associated protein phosphatase): enables, IPI with CRK6 PMID:7973632
- KIPK (KCBP-interacting protein kinase): enables, IPI with PERK10 PMID:25262228; IPI with PERK13 PMID:25262228; IPI with PERK8 PMID:25262228; IPI with PERK9 PMID:25262228
- MAPKKK14 (mitogen-activated protein kinase kinase kinase 14): enables, IPI with MKK3 PMID:32265268
- MAPKKK16 (mitogen-activated protein kinase kinase kinase 16): enables, IPI with MKK3 PMID:32265268; IEA
- MAPKKK17 (mitogen-activated protein kinase kinase kinase 17): enables, IPI with MKK3 PMID:32265268; IEA
- MAPKKK18 (mitogen-activated protein kinase kinase kinase 18): enables, IPI with MKK3 PMID:32265268; IEA
- MAPKKK19 (mitogen-activated protein kinase kinase kinase 19): enables, IPI with MKK3 PMID:32265268
- MAPKKK20 (mitogen-activated protein kinase kinase kinase 20): enables, IPI with MKK5 PMID:27913741; IPI with MKK3 PMID:32265268
- OZS1 (C4-dicarboxylate transporter/malic acid transport protein): enables, IPI with OST1 PMID:19955427; IPI with CPK6 PMID:20385816; IPI with CPK23 PMID:20385816; IPI with CPK21 PMID:20385816
- PERK10 (proline-rich extensin-like receptor kinase 10): enables, IPI with KIPK PMID:25262228; IPI with AT2G36350 PMID:25262228
- PERK13 (root hair specific 10): enables, IPI with KIPK PMID:25262228; IPI with AT2G36350 PMID:25262228
- PERK8 (Protein kinase superfamily protein): enables, IPI with KIPK PMID:25262228; IPI with AT2G36350 PMID:25262228
- PERK9 (Protein kinase superfamily protein): enables, IPI with KIPK PMID:25262228; IPI with AT2G36350 PMID:25262228
- PP2CA (protein phosphatase 2CA): enables, IPI with OZS1 PMID:19955427
- RAC10 (RAC-like 10): enables, IPI with RBK1 PMID:18088316; IPI with RBK2 PMID:18088316; IBA
- RLP23 (receptor like protein 23): enables, IPI with SOBIR1 PMID:24525519; IPI with SOBIR1 PMID:27251392
- STOMAGEN (stomagen): enables, IPI with TMM PMID:26083750; IPI with ER PMID:26083750; IPI with ERL2 PMID:26083750; IPI with ERL1 PMID:26083750
- WOL (CHASE domain containing histidine kinase protein): enables, IPI with WNK5 PMID:18642946
- ZWI (kinesin-like calmodulin-binding protein (ZWICHEL)): enables, IPI with KIPK PMID:25262228; IPI with AT2G36350 PMID:25262228

Genes annotated directly: enables, IBA (12):
AT5G66930, RAC3, ARAC1, ROP2, ROP9, AT2G15270, ARAC9, RAC2, AT4G30790, ROP1, RAC6, ROP10

Genes annotated directly: enables, IEA (8):
AT3G05327, CYCP2;1, CYCP4;2, CYCP4;1, CYCP4;3, cycp3;1, CYCP1;1, CYCP3;2

Further genes annotated to more specific terms (32):
- AHP1 (histidine-containing phosphotransmitter 1)
- AHP2
- AHP3 (histidine-containing phosphotransmitter 3)
- AHP4 (HPT phosphotransmitter 4)
- AHP5 (histidine-containing phosphotransfer factor 5)
- AT1G26270 (Phosphatidylinositol 3- and 4-kinase family protein)
- AT1G69840 (SPFH/Band 7/PHB domain-containing membrane-associated protein family)
- AT4G04402 (two-component phosphorelay mediator)
- AT4G12060 (Double Clp-N motif protein)
- AT4G15630 (Uncharacterized protein family (UPF0497))
- AT4G23110 (insulin-like growth factor binding protein)
- AT5G11490 (adaptin family protein)
- AT5G19710 (histidine containing phosphotransfer protein)
- AT5G43560 (TRAF-like superfamily protein)
- ATAF2 (NAC (No Apical Meristem) domain transcriptional regulator superfamily protein)
- ATARCA (Transducin/WD40 repeat-like superfamily protein)
- DL1 (dynamin-like protein)
- FAC1 (AMP deaminase, putative / myoadenylate deaminase)
- GER1
- GER3 (germin 3)
- HIR1 (SPFH/Band 7/PHB domain-containing membrane-associated protein family)
- HK2 (histidine kinase 2)
- HK3 (histidine kinase 3)
- HP6 (histidine phosphotransfer protein 6)
- MKK6 (MAP kinase kinase 6)
- PI-4KBETA1 (phosphatidylinositol 4-OH kinase beta1)
- Pnsl5 (cyclophilin 20-2)
- RACK1B_AT (receptor for activated C kinase 1B)
- RACK1C_AT (receptor for activated C kinase 1C)
- SESA3 (seed storage albumin 3)
- VIP1 (VIRE2-interacting protein 1)
- WNK5 (with no lysine (K) kinase 5)

Identifier: GO:0019901
Parent terms: is a kinase binding
Child terms with annotated genes: protein kinase C binding (4); mitogen-activated protein kinase kinase kinase binding (1); protein histidine kinase binding (25); mitogen-activated protein kinase binding (2); protein tyrosine kinase binding (2)
